Organism: Homo sapiens
Source: Gene Ontology annotations
Aspect: biological process
Evidence codes: IMP mutant phenotype; ISS sequence or structural similarity

Genes annotated directly (3):
- TGFBR2 (transforming growth factor beta receptor 2): involved in, ISS
- HLA-G (major histocompatibility complex, class I, G): involved in, IMP PMID:20448110
- LILRB2 (leukocyte immunoglobulin like receptor B2): involved in, IMP PMID:20008523; IMP (occurs in mature CD14-positive dermal dendritic cell) PMID:20448110

Further genes annotated to more specific terms (2):
- NR5A2 (nuclear receptor subfamily 5 group A member 2)
- LILRB4 (leukocyte immunoglobulin like receptor B4)

GO term: positive regulation of T cell tolerance induction
Any process that activates or increases the frequency, rate, or extent of T cell tolerance induction.
Identifier: GO:0002666
Synonyms: positive regulation of T lymphocyte tolerance induction; positive regulation of T-cell tolerance induction; positive regulation of T-lymphocyte tolerance induction; up regulation of T cell tolerance induction; up-regulation of T cell tolerance induction; upregulation of T cell tolerance induction
Parent terms: is a positive regulation of tolerance induction; is a regulation of T cell tolerance induction
Regulates: positively regulates T cell tolerance induction
Child terms with annotated genes: positive regulation of T cell anergy (2)
